Organism: Homo sapiens
Source: CellMarker 2.0
Tissue: Prostate
Condition: normal

Marker genes (1):
- ITGA6 (integrin subunit alpha 6): reported as CD49f; experiment (PMID 23071686)

Cell type: Colony-forming cell, Prostate
Papers: CD49f is an efficient marker of monolayer- and spheroid colony-forming cells of the benign and malignant human prostate. PloS one 2012 (PMID 23071686)
